Organism: Homo sapiens
Source: Enrichr library ProteomicsDB 2020
Set type: proteins with high abundance in a cell line or tissue by mass spectrometry
Resource: https://www.proteomicsdb.org/

Genes (155):
PLXNA2, DCAF16, GTF2A1, SPRY4, PYCR2, SLC26A2, MTAP, LOXL4, RPLP2, MAGEA4, GTF2IRD1, STRA6, CBFA2T2, CAPS, FAM114A1, ALDOC, SNRPD1, STARD13, PGK1, TNRC6C, PRKCSH, LMNA, MOCOS, PHC2, CNPY4,
LYST, RPL7A, CNIH4, ANP32E, ANXA1, UBXN1, TPCN1, QDPR, TPD52L2, USP40, PHF12, SNX14, HDGF, PHF21A, MTPN, ARHGAP39, TBX3, AKT3, PGAM1, RPL7, RPL29, NDEL1, IFT46, S100A13, ITGB8,
DNAJC5, FBXO11, TRERF1, ALDH1A3, CNPY2, UBQLN1, NAP1L1, RPL6, RUVBL1, C1QBP, DPY30, NPM1, SIK2, SENP8, AHDC1, HPRT1, MANSC1, ANKRD35, VIM, PFDN2, S100B, TTC21B, RPL10A, CDC42EP3, EIF5A,
FAAP100, VPS4A, SENP6, SOD1, LZTFL1, MPI, POLI, STOML2, UGGT2, RPS19, MTX3, CTNNA2, ASH1L, SOD3, VCP, EVI5, APBB1, REST, PARK7, LATS1, NES, BCCIP, UROD, IMPDH2, HSBP1,
CCT6B, HSP90AB2P, EIF4EBP1, ANP32B, ZBTB2, GSN, DCPS, HPCAL1, CDK16, SOX10, COLGALT1, CDC37, LMTK2, ERO1B, LETM1, TNRC18, S100A1, PYGB, CRTC1, LARP6, PXN, EPC1, CFL1, B3GAT3, CSPP1,
CA5B, FCER1G, MCFD2, ATOX1, ADAT1, KPNB1, FKBP10, KDM6A, INPP5F, CASZ1, BCOR, HNRNPU, IL13RA2, CSPG4, PLIN3, MACROH2A1, AMOTL1, MRPL12, SREBF2, RGL2, GDAP1, MELTF, ELAVL1, MAPK1IP1L, ILF2,
PLOD3, BARD1, RPS15, TOMM22, AMACR

Set: Melanoma A-375 BTO:0002806 3hrs 15cm
